# HCFC1 (host cell factor C1)

Organism: Homo sapiens
Source: TransmiR v3, ChIP-seq

Level 1: binding at a predicted promoter (152):
hsa-mir-1843 hsa-mir-190a hsa-mir-5698 hsa-mir-10392 hsa-mir-1179 hsa-mir-5004 hsa-mir-3147 hsa-mir-670 hsa-mir-6529 hsa-mir-4712 hsa-mir-3180-1 hsa-mir-6740 hsa-mir-6721 hsa-mir-23b hsa-mir-4757 hsa-mir-10400 hsa-mir-3648-2 hsa-mir-568 hsa-mir-4665 hsa-mir-26b hsa-mir-5696 hsa-mir-6131 hsa-mir-3202-2 hsa-mir-3180-3 hsa-mir-12136
hsa-mir-5787 hsa-mir-12127 hsa-mir-4784 hsa-mir-4433b hsa-mir-639 hsa-mir-4503 hsa-mir-661 hsa-mir-8076 hsa-mir-4660 hsa-mir-3180-5 hsa-mir-3184 hsa-mir-1234 hsa-mir-7112 hsa-mir-129-2 hsa-mir-3613 hsa-mir-4754 hsa-mir-1183 hsa-mir-6724-1 hsa-mir-1538 hsa-mir-4762 hsa-mir-1470 hsa-mir-146b hsa-mir-4471 hsa-mir-10396a hsa-mir-3180-2
hsa-mir-6505 hsa-mir-1244-1 hsa-mir-4508 hsa-mir-6726 hsa-mir-3960 hsa-mir-5692c-2 hsa-mir-10399 hsa-mir-6513 hsa-mir-3188 hsa-mir-15a hsa-mir-4530 hsa-mir-12119 hsa-mir-6784 hsa-mir-1184-1 hsa-mir-3139 hsa-mir-4746 hsa-mir-4522 hsa-mir-3124 hsa-mir-12126 hsa-mir-4678 hsa-mir-564 hsa-mir-6829 hsa-mir-3678 hsa-mir-3178 hsa-mir-4667
hsa-mir-3913-1 hsa-mir-6859-2 hsa-mir-33b hsa-mir-7-3 hsa-mir-219a-1 hsa-mir-6770-2 hsa-mir-8075 hsa-mir-3202-1 hsa-mir-3609 hsa-mir-3661 hsa-mir-6842 hsa-mir-10a hsa-mir-4255 hsa-mir-1302-10 hsa-mir-1225 hsa-mir-4479 hsa-mir-4733 hsa-mir-4795 hsa-mir-4638 hsa-mir-6132 hsa-mir-139 hsa-mir-3913-2 hsa-mir-4999 hsa-mir-3648-1 hsa-mir-24-1
hsa-mir-10397 hsa-mir-4755 hsa-mir-4716 hsa-mir-10401 hsa-mir-4519 hsa-mir-1233-2 hsa-mir-6773 hsa-mir-5188 hsa-mir-7703 hsa-mir-6081 hsa-mir-3128 hsa-mir-6724-3 hsa-mir-10398 hsa-mir-6129 hsa-mir-7-2 hsa-mir-6077 hsa-mir-5087 hsa-mir-10393 hsa-mir-3180-4 hsa-mir-5703 hsa-mir-3928 hsa-mir-4520-2 hsa-mir-6883 hsa-mir-3143 hsa-mir-4687
hsa-mir-197 hsa-mir-1302-2 hsa-mir-6511a-2 hsa-mir-3680-2 hsa-mir-5693 hsa-mir-6073 hsa-mir-27b hsa-mir-4737 hsa-mir-16-1 hsa-mir-1302-3 hsa-mir-6777 hsa-mir-3692 hsa-mir-4767 hsa-mir-1303 hsa-mir-6810 hsa-mir-10395 hsa-mir-12122 hsa-mir-4728 hsa-mir-629 hsa-mir-7155 hsa-mir-10394 hsa-mir-651 hsa-mir-6796 hsa-mir-12130 hsa-mir-4666a
hsa-mir-5194 hsa-mir-2861

Level 2: binding at a promoter supported by high-throughput data (445):
hsa-mir-4646, hsa-mir-939, hsa-mir-4706, hsa-mir-3165, hsa-mir-6797, hsa-mir-627, hsa-mir-4651, hsa-mir-5706, hsa-mir-6852, hsa-mir-5582, hsa-mir-6859-3, hsa-mir-4315-2, hsa-mir-5088, hsa-mir-6770-1, hsa-mir-21, hsa-mir-1307, hsa-mir-3939, hsa-mir-609, hsa-let-7f-2, hsa-mir-6895, hsa-mir-1302-4, hsa-mir-6511b-2, hsa-mir-550a-2, hsa-mir-1236, hsa-mir-3680-1,
hsa-mir-6869, hsa-mir-3176, hsa-mir-1288, hsa-mir-6804, hsa-mir-1825, hsa-mir-597, hsa-mir-761, hsa-mir-3944, hsa-mir-7106, hsa-mir-6868, hsa-mir-6894, hsa-mir-2116, hsa-mir-625, hsa-mir-4448, hsa-mir-933, hsa-mir-6826, hsa-mir-6719, hsa-mir-4751, hsa-mir-6791, hsa-mir-4761, hsa-mir-30c-1, hsa-mir-3150a, hsa-mir-4796, hsa-mir-5695, hsa-mir-6764,
hsa-mir-762, hsa-mir-3130-2, hsa-mir-4655, hsa-mir-32, hsa-mir-6859-1, hsa-mir-4786, hsa-mir-6874, hsa-mir-5187, hsa-mir-943, hsa-mir-571, hsa-mir-4440, hsa-mir-6759, hsa-mir-4765, hsa-mir-6739, hsa-mir-6743, hsa-mir-3684, hsa-mir-4517, hsa-mir-6798, hsa-mir-6833, hsa-mir-454, hsa-mir-6133, hsa-mir-4744, hsa-mir-548al, hsa-mir-3912, hsa-mir-140,
hsa-mir-425, hsa-mir-6801, hsa-mir-191, hsa-mir-5581, hsa-mir-93, hsa-mir-6770-3, hsa-mir-4657, hsa-mir-644a, hsa-mir-1294, hsa-mir-6506, hsa-mir-15b, hsa-mir-7856, hsa-mir-340, hsa-mir-6806, hsa-mir-151a, hsa-mir-6837, hsa-mir-8077, hsa-mir-4688, hsa-mir-1322, hsa-mir-4771-2, hsa-mir-3115, hsa-mir-6839, hsa-mir-3121, hsa-mir-301a, hsa-mir-6124,
hsa-mir-22, hsa-mir-3677, hsa-mir-6733, hsa-mir-4775, hsa-mir-3181, hsa-let-7a-1, hsa-mir-6865, hsa-mir-4730, hsa-mir-6840, hsa-mir-4727, hsa-mir-4709, hsa-mir-6824, hsa-mir-6819, hsa-mir-6802, hsa-mir-4642, hsa-mir-3942, hsa-mir-8066, hsa-mir-6885, hsa-mir-589, hsa-mir-638, hsa-mir-3662, hsa-mir-6853, hsa-mir-3691, hsa-mir-33a, hsa-mir-1278,
hsa-mir-548bb, hsa-mir-624, hsa-mir-3651, hsa-mir-4263, hsa-mir-6799, hsa-mir-4779, hsa-mir-5697, hsa-mir-4438, hsa-mir-1255a, hsa-mir-769, hsa-mir-4534, hsa-mir-1248, hsa-mir-941-3, hsa-mir-3654, hsa-mir-7150, hsa-mir-4498, hsa-mir-7109, hsa-mir-4453, hsa-mir-4690, hsa-mir-1271, hsa-mir-6864, hsa-mir-648, hsa-mir-6749, hsa-mir-4677, hsa-mir-1304,
hsa-mir-1226, hsa-mir-30e, hsa-mir-4750, hsa-mir-6834, hsa-mir-378j, hsa-mir-148b, hsa-mir-6832, hsa-mir-3940, hsa-mir-3160-1, hsa-mir-1291, hsa-mir-1256, hsa-mir-671, hsa-mir-3941, hsa-mir-6729, hsa-mir-3162, hsa-mir-4748, hsa-mir-632, hsa-mir-6508, hsa-mir-4523, hsa-mir-3618, hsa-mir-5193, hsa-mir-548k, hsa-mir-6786, hsa-mir-4685, hsa-mir-3610,
hsa-mir-1292, hsa-mir-548e, hsa-mir-664a, hsa-mir-3192, hsa-mir-877, hsa-mir-558, hsa-mir-616, hsa-mir-6790, hsa-mir-1289-1, hsa-mir-3614, hsa-mir-601, hsa-mir-630, hsa-mir-25, hsa-mir-8072, hsa-mir-6785, hsa-mir-6750, hsa-mir-4753, hsa-mir-4326, hsa-mir-6780a, hsa-mir-3909, hsa-mir-6848, hsa-mir-6821, hsa-mir-6877, hsa-mir-101-2, hsa-mir-6727,
hsa-mir-6873, hsa-mir-16-2, hsa-mir-8055, hsa-mir-7851, hsa-mir-548a-3, hsa-mir-4449, hsa-mir-6844, hsa-mir-6768, hsa-mir-586, hsa-mir-7161, hsa-mir-6511b-1, hsa-mir-6728, hsa-mir-6514, hsa-mir-635, hsa-mir-5094, hsa-mir-553, hsa-mir-2277, hsa-mir-6751, hsa-mir-3064, hsa-mir-4515, hsa-mir-1267, hsa-mir-4742, hsa-mir-593, hsa-mir-548o-2, hsa-mir-6070,
hsa-mir-6516, hsa-mir-579, hsa-mir-6816, hsa-mir-2278, hsa-mir-581, hsa-mir-6789, hsa-mir-3122, hsa-mir-6793, hsa-mir-3136, hsa-mir-641, hsa-mir-611, hsa-mir-3179-1, hsa-mir-5001, hsa-mir-6758, hsa-mir-5091, hsa-mir-4664, hsa-mir-3177, hsa-mir-6762, hsa-mir-580, hsa-mir-3916, hsa-mir-30b, hsa-mir-3179-4, hsa-mir-6515, hsa-mir-1537, hsa-mir-6748,
hsa-mir-5585, hsa-mir-1293, hsa-mir-4422, hsa-mir-4743, hsa-mir-98, hsa-mir-3158-1, hsa-mir-6783, hsa-mir-1180, hsa-mir-6856, hsa-mir-4482, hsa-mir-6125, hsa-mir-941-4, hsa-mir-555, hsa-mir-548u, hsa-mir-1914, hsa-mir-6807, hsa-mir-6501, hsa-mir-4504, hsa-mir-6851, hsa-mir-6781, hsa-mir-6889, hsa-mir-3198-2, hsa-mir-4485, hsa-mir-6862-2, hsa-mir-1302-11,
hsa-mir-6747, hsa-mir-4434, hsa-mir-562, hsa-mir-6511a-1, hsa-mir-7111, hsa-mir-942, hsa-mir-5587, hsa-mir-3652, hsa-mir-5047, hsa-mir-3163, hsa-mir-941-1, hsa-mir-103a-2, hsa-mir-6861, hsa-mir-6800, hsa-mir-106b, hsa-mir-6862-1, hsa-mir-548d-1, hsa-mir-95, hsa-mir-5006, hsa-mir-4441, hsa-mir-148a, hsa-mir-1908, hsa-mir-922, hsa-mir-4695, hsa-mir-636,
hsa-mir-643, hsa-mir-186, hsa-mir-339, hsa-mir-1255b-2, hsa-mir-544b, hsa-mir-6884, hsa-mir-4292, hsa-mir-499a, hsa-mir-3140, hsa-mir-324, hsa-mir-4766, hsa-mir-3126, hsa-mir-6866, hsa-mir-550a-1, hsa-mir-6803, hsa-mir-3917, hsa-mir-4653, hsa-mir-3611, hsa-mir-941-5, hsa-mir-3157, hsa-mir-1181, hsa-mir-6776, hsa-mir-6850, hsa-mir-1254-1, hsa-mir-3607,
hsa-mir-1285-1, hsa-mir-6857, hsa-mir-4691, hsa-mir-548l, hsa-mir-6512, hsa-mir-548ar, hsa-mir-4644, hsa-mir-4720, hsa-mir-103a-1, hsa-mir-3153, hsa-mir-1281, hsa-mir-647, hsa-mir-4781, hsa-mir-590, hsa-mir-7974, hsa-mir-3657, hsa-mir-6820, hsa-mir-5089, hsa-mir-1306, hsa-mir-4459, hsa-mir-626, hsa-let-7d, hsa-mir-4659a, hsa-let-7i, hsa-mir-4681,
hsa-mir-6854, hsa-mir-628, hsa-mir-1290, hsa-mir-4738, hsa-mir-6878, hsa-mir-7-1, hsa-mir-6079, hsa-mir-6766, hsa-mir-3199-2, hsa-mir-423, hsa-mir-6855, hsa-mir-1227, hsa-mir-3655, hsa-mir-6823, hsa-mir-2909, hsa-mir-4793, hsa-mir-6769a, hsa-let-7f-1, hsa-mir-1277, hsa-mir-664b, hsa-mir-3656, hsa-mir-4723, hsa-mir-5090, hsa-mir-4258, hsa-mir-5000,
hsa-mir-6847, hsa-mir-7110, hsa-mir-3189, hsa-mir-3667, hsa-mir-3146, hsa-mir-5009, hsa-mir-3653, hsa-mir-4804, hsa-mir-637, hsa-mir-4295, hsa-mir-3173, hsa-mir-6822, hsa-mir-4663, hsa-mir-6735, hsa-mir-7705, hsa-mir-1273c, hsa-mir-30d, hsa-mir-6755, hsa-mir-6780b, hsa-mir-361, hsa-mir-6890, hsa-mir-4511, hsa-mir-2110, hsa-mir-7108, hsa-mir-4800,
hsa-mir-6849, hsa-mir-128-1, hsa-mir-623, hsa-let-7g, hsa-mir-659, hsa-mir-1539, hsa-mir-4721, hsa-mir-7976, hsa-mir-484, hsa-mir-941-2, hsa-mir-7113, hsa-mir-4749, hsa-mir-6084, hsa-mir-658, hsa-mir-940, hsa-mir-3620, hsa-mir-2467, hsa-mir-548f-3, hsa-mir-4512, hsa-mir-4647, hsa-mir-640, hsa-mir-548aw, hsa-mir-6812, hsa-mir-505, hsa-mir-6818,
hsa-mir-6831, hsa-mir-4658, hsa-mir-937, hsa-mir-588, hsa-mir-4444-1, hsa-mir-1909, hsa-mir-6741, hsa-mir-320b-2, hsa-mir-6825, hsa-mir-5584, hsa-mir-6778, hsa-mir-4467, hsa-mir-4745, hsa-mir-4470, hsa-mir-1343, hsa-mir-4315-1, hsa-mir-4782, hsa-mir-6752, hsa-mir-6805, hsa-mir-320a
